Relations of Homo sapiens ERH in MSigDB transcription factor motif sets, through Pathway Commons

ERH has its expression controlled by E2F1; ELK1; ETV7; GABPA; GABPB2; MYOG; NKX2-1; REPIN1; SOX9; YY1.